GO term: cytoplasm (part 1 of 2)
Species: Xenopus laevis
Database: Gene Ontology annotations
Description: The contents of a cell excluding the plasma membrane and nucleus, but including other subcellular structures.
Identifier: GO:0005737
Parent terms: is a cellular anatomical structure; part of intracellular anatomical structure
Child terms with annotated genes: cytoplasmic ubiquitin ligase complex (1); protein phosphatase type 1 complex (8); cytoplasmic exosome (RNase complex) (2); cytoplasmic cyclin-dependent protein kinase holoenzyme complex (1); phagophore assembly site (25); mitochondrion (1116); vacuole (347); endoplasmic reticulum (1129); endoplasmic reticulum-Golgi intermediate compartment (38); Golgi apparatus (922); cytosol (739); eukaryotic translation initiation factor 2 complex (1); eukaryotic translation initiation factor 2B complex (4); eukaryotic translation initiation factor 3 complex (24); eukaryotic translation elongation factor 1 complex (3); nascent polypeptide-associated complex (2); cytoplasmic microtubule (12); cell cortex (77); phosphorylase kinase complex (3); protein farnesyltransferase complex (2); Rab-protein geranylgeranyltransferase complex (4); phenylalanine-tRNA ligase complex (2); eukaryotic translation initiation factor 4F complex (1); sarcoplasm (46); glutamate-cysteine ligase complex (3); membrane coat (65); SNARE complex (1); SCAR complex (2); PAN complex (2); cytoplasmic vesicle (1022); N-terminal protein acetyltransferase complex (8); mitochondrial cloud (4); methylosome (6); pICln-Sm protein complex (4); SMN-Sm protein complex (10); cytoplasmic ribonucleoprotein granule (114); UFD1-NPL4 complex (2); microbody (109); contractile muscle fiber (94); tricarboxylic acid cycle heteromeric enzyme complex (9); electron transfer flavoprotein complex (3); perinuclear region of cytoplasm (172); signal recognition particle (11); Ski complex (2); germ plasm (8); FHF complex (3); cytosolic translation preinitiation complex (25); WASH complex (6); ciliary plasm (69); dense body (4); cytoplasmic region (1); neuron projection cytoplasm (2); dynein axonemal particle (21); iron-sulfur cluster assembly complex (10); Atg1/ULK1 kinase complex (4); mitotic spindle assembly checkpoint MAD1-MAD2 complex (3); VCP-NSFL1C complex (2)
Aspect: cellular component
Further genes annotated only to more specific terms: 3871
Evidence codes: IDA direct assay; IEA electronic annotation; IEP expression pattern; ISA sequence alignment; ISS sequence or structural similarity; NAS non-traceable author statement; TAS traceable author statement

Genes annotated directly (58):
- septin2.L (septin 2 L homeolog): located in, IDA PMID:20671153; IEA
- ddx6.L (DEAD-box helicase 6 L homeolog): located in, IDA PMID:9023105; IEA
- kif11.S (kinesin family member 11 S homeolog): located in, IDA PMID:19001501; IEA
- gli1.S (GLI family zinc finger 1 S homeolog): is active in, ISS | located in, IDA PMID:10375510; ISS; IEA
- elavl1.L (ELAV like RNA binding protein 1 L homeolog): located in, IDA PMID:16199879; IDA PMID:19458392; IDA PMID:8873767; IDA PMID:9343402; 1 more
- acta2.S (actin alpha 2, smooth muscle S homeolog): located in, ISS (part of mesenchymal stem cell)
- dvl2.L (dishevelled segment polarity protein 2 L homeolog): located in, IDA PMID:10330403; IDA PMID:10811222; IDA PMID:11970895; IDA PMID:16362052; 3 more
- slbp.L (stem-loop histone mRNA binding protein L homeolog): located in, NAS PMID:23286197; IEA
- patl1.L (protein associated with topoisomerase II homolog 1 L homeolog): located in, IDA PMID:20826699; IEA
- fbxo5.S (F-box protein 5 S homeolog): located in, IDA PMID:11389834; IDA PMID:17159919; IEA
- patl2.L (protein associated with topoisomerase II homolog 2 L homeolog): located in, IDA PMID:20471969; IDA PMID:20826699; IEA
- ilf3.L (interleukin enhancer binding factor 3 L homeolog): located in, IDA PMID:8631310; ISS; IEA
- cirbp.S (cold inducible RNA binding protein S homeolog): located in, IDA PMID:11095679; IDA PMID:12466543; IEA
- MGC75582.L (MGC75582, possible similarity to act2 L homeolog): located in, ISS (part of mesenchymal stem cell)
- lsm14a.L (LSM14A mRNA processing body assembly factor L homeolog): located in, IDA PMID:17074753; IEA
- ilf3.S (interleukin enhancer binding factor 3 S homeolog): located in, IDA PMID:10899122; IDA PMID:18636753; IDA PMID:8631310; IDA PMID:9710639; 1 more
- cxcr4.L (C-X-C motif chemokine receptor 4 L homeolog): located in, IDA PMID:15740585; IEA
- vcp.S (valosin containing protein S homeolog): located in, IDA PMID:2140770
- meis1.S (Meis homeobox 1 S homeolog): located in, IDA PMID:11960001; IEA
- kif11.L (kinesin family member 11 L homeolog): located in, IDA PMID:19001501; IDA PMID:8026619; IEA
- aurka.L (aurora kinase A L homeolog): located in, IDA PMID:9454730
- actc1.L (actin, alpha, cardiac muscle 1 L homeolog): located in, ISS (part of mesenchymal stem cell)
- ddx4.L (DEAD-box helicase 4 L homeolog): located in, IDA PMID:10830432; IDA PMID:8150200; IEA
- csnk1d.S (casein kinase 1 delta S homeolog): located in, IDA PMID:15893604; IEA
- wdr1.L (WD repeat domain 1 L homeolog): located in, IDA PMID:10212149
- cfl1.L (cofilin 1 (non-muscle) L homeolog): located in, IDA PMID:8603919
- crh.L (corticotropin releasing hormone L homeolog): located in, IDA (part of pancreas; part of parenchyma) PMID:6340106
- elavl1.S (ELAV like RNA binding protein 1 S homeolog): located in, IDA PMID:19458392; IEA
- elavl2.L (ELAV like neuron-specific RNA binding protein 2 L homeolog): located in, IDA PMID:16199879; IDA PMID:19458392; IDA PMID:9174163; IEA
- pou2f1.S (POU class 2 homeobox 1 S homeolog): located in, IDA PMID:2017364; IDA PMID:7542467; IEA
- pcm1.L (pericentriolar material 1 L homeolog): located in, IDA PMID:10579718
- axin1.L (axin 1 L homeolog): located in, IDA PMID:10330403; IEA
- irx3.L (iroquois homeobox 3 L homeolog): located in, ISS; ISA PMID:10457021
- pgat.L (Primordial germ cell-associated transcript protein L homeolog): located in, IDA PMID:16216237; IEA
- nde1.S (nudE neurodevelopment protein 1 S homeolog): located in, TAS PMID:12921742
- aplnr.S (apelin receptor S homeolog): located in, IDA PMID:17412318; IEA
- mif4gd.S (MIF4G domain containing S homeolog): located in, NAS PMID:23286197; IEA
- pabpc1.S (poly(A) binding protein, cytoplasmic 1 S homeolog): located in, IDA PMID:8631310; IEA
- dazl.L (deleted in azoospermia-like L homeolog): located in, IDA PMID:9486791; ISS; IEA
- zranb1.S (zinc finger RANBP2-type containing 1 S homeolog): is active in, ISS | located in, ISS; IEA
- pabpc1l.S (poly(A) binding protein, cytoplasmic 1-like S homeolog): located in, IDA PMID:11274061; IEA
- acta1.L (actin, alpha 1, skeletal muscle L homeolog): located in, ISS (part of mesenchymal stem cell)
- zranb1.L (zinc finger RANBP2-type containing 1 L homeolog): is active in, ISS | located in, ISS; IEA
- aplnr.L (apelin receptor L homeolog): located in, IDA PMID:17412318; IEA
- sox3.S (SRY-box 3 S homeolog): located in, IDA PMID:14522872; IEA
- rita1.L (RBPJ interacting and tubulin associated 1 L homeolog): located in, IDA PMID:21102556; IEA
- nr6a1.S (nuclear receptor subfamily 6 group A member 1 S homeolog): located in, IDA PMID:9025060; IEA
- fkbp1a.L (FKBP prolyl isomerase 1A L homeolog): located in, IEA; ISA PMID:11341768
- tp53bp1.S (tumor protein p53 binding protein 1 S homeolog): located in, IDA PMID:11042216
- kmt2d.L (lysine methyltransferase 2D L homeolog): is active in, IEP (part of migratory neural crest cell) PMID:31813957
- cfl1.S (cofilin 1 (non-muscle) S homeolog): located in, IDA PMID:8603919
- grip2.L (glutamate receptor interacting protein 2 L homeolog): located in, IDA PMID:17320814; IEA
- mak.L (male germ cell associated kinase L homeolog): located in, IDA PMID:16790480
- ern1.L (endoplasmic reticulum to nucleus signaling 1 L homeolog): is active in, IDA PMID:24683410
- pabpn1l.L (poly(A) binding protein, nuclear 1-like (cytoplasmic) L homeolog): located in, IDA PMID:15083517; IDA PMID:15380618; IEA
- nap1l1.S (nucleosome assembly protein 1 like 1 S homeolog): located in, IDA PMID:14550533; IEA
- dusp1.L (dual specificity phosphatase 1 L homeolog): located in, IDA PMID:7593328
- pabpn1l.S (poly(A) binding protein, nuclear 1-like (cytoplasmic) S homeolog): located in, IDA PMID:15083517; IEA

Genes annotated directly: located in, IEA (3402):
42sp50.L, a1cf.L, aamp.L, aamp.S, aanat.L, aanat.S, aars2.L, aarsd1.L, abca3.L, abca3.S, abce1.L, abce1.S, abcf1.L, abhd14a.L, abhd14a.S, abhd14b.L, abhd5.L, abhd5.S, abi3.L, abl1.S, abl2.L, abl2.S, ablim1.S, ablim2.L, ablim3.L,
ablim3.S, abtb1.S, acaca.S, acap1.S, acap2.L, acap2.S, acap3.L, acap3.S, ace2.L, ace2.S, acmsd.L, aco1.L, acot13.S, acot7.L, acp1.L, acp1.S, acsbg2.L, acsbg2.S, actn1.L, actn1.S, actn2.L, actn2.S, actn4.L, actn4.S, acy1.2.L,
acy1.S, acy3.L, ada.S, adap1.L, adap1.S, adap1l.L, adap2.L, adap2.S, adar.S, adat2.L, adcy3.L, adcy4.L, adh5.L, adh7.S, adprs.L, adprs.S, adra1a.L, adra1a.S, adra1b.S, adrm1.L, adrm1.S, adss1.L, adss1.S, adss2.L, afap1l1.L,
afap1l1.S, afap1l2.L, afap1l2.S, afg1l.L, afg2a.L, afmid.L, agap1.L, agap1.S, agfg1.S, aggf1.L, aggf1.S, agl.S, ahctf1.L, ahcy.L, ahcy.S, ahr.L, ahr.S, ahrr.L, aicda.L, aicda.S, aifm2.S, aimp1.S, aip.L, aipl1.L, aipl1.S,
ak1.L, ak1.S, ak5.S, ak6.L, ak6.S, ak8.L, akap13.L, akap9.S, akr1b1.L, akr1b1.S, aktip.L, aktip.S, aldh18a1.L, aldh1a3.L, aldh1a3.S, aldh1l1.L, aldh1l2.L, aldh1l2.S, aldh9a1.S, alg13.L, alkbh3.L, alkbh8.S, alox12b.S, alox5.L, als2.L,
amdhd1.L, amotl2.L, amotl2.S, amph.L, anapc16.L, anapc16.S, ankrd1.L, ankrd1.S, ankrd16.L, ankrd34b.L, ankrd54.L, ankrd54.S, anks1a.L, anks1a.S, ankzf1.L, anp32e.L, anp32e.S, anxa1.2.L, anxa1.2.S, anxa1.L, anxa1.S, anxa6.L, anxa6.S, aox3.L, ap3d1.L,
ap3d1.S, ap4b1.L, ap4e1.S, ap4s1.L, apaf1.L, apbb2.L, apbb2.S, apc.S, apc2.L, apeh.L, apex1.L, apex1.S, apex2.L, apip.L, apip.S, apob.L, apob.S, appl1.L, appl1.S, appl2.L, aprt.L, aprtl.L, ar.L, arap3.L, arcn1.L,
arf6.2.L, arf6.2.S, arf6.L, arf6.S, arfgap1.L, arfgap1.S, arfgap1l.S, arfgap2.L, arfgap2.S, arfgap3.L, arfgap3.S, arfgef3.S, arg1.L, arhgap10.L, arhgap10.S, arhgap17.L, arhgap17.S, arhgap26.L, arhgap26.S, arhgap32.L, arhgap32.S, arhgap35.L, arhgap42.L, arhgap42.S, arhgap44.L,
arhgap44.S, arhgap45.L, arhgap5.L, arhgdia.L, arhgdib.L, arhgdib.S, arhgdig.L, arhgdig.S, arhgef1.S, arhgef10.L, arhgef10.S, arhgef10l.L, arhgef11.L, arhgef11.S, arhgef12.L, arhgef12.S, arhgef18.S, arhgef25.L, arhgef25.S, arhgef28.L, arhgef3.2.L, arhgef3.2.S, arhgef3.S, arhgef38.L, arhgef38.S,
arhgef4.L, arhgef4.S, arhgef9.L, arid3a.L, arid3a.S, arl2bp.L, arl3.S, arl4a.L, arl4a.S, arl4c.L, arl4c.S, armc1.L, armc1.S, armc8.S, armh3.L, arnt.L, arnt.S, arnt2.L, arnt2.S, arpp19.L, arpp19.S, arrb2.S, arrdc3.L, arrdc3.S, arvcf.L,
asah2.L, asap2.L, asap2.S, asap3.L, asb8.L, aspa.L, aspm.L, asz1.L, atat1.S, atcay.L, atg101.L, atg12.S, atg14.L, atg3.S, atg4a.L, atg4a.S, atg4b.L, atg4c.L, atg4c.S, atg4d.L, atg4d.S, atg5.L, atm.L, atoh8.L, atoh8.S,
atp2c1.L, atp2c1.S, atp2c2.L, atp2c2.S, atp6ap2.L, atp6ap2.S, atp6v1a.L, atp6v1a.S, atp8b4.L, atp8b4.S, atp9b.L, axin1.S, axin2.L, axin2.S, axin2l.L, axin2l.S, baalc.L, baalc.S, bag1.L, banf1.L, banf1.S, bap1.S, batf.S, bax.L, bax.S,
bcar1.L, bcar1.S, bcas3.L, bcat1.L, bcat2.L, bcl10.L, bcl10.S, bcl2.L, bcl2.S, bdh2.L, becn1.L, bhlhe40.L, bhlhe40.S, bhlhe41.L, bhlhe41.S, bhmt.L, bid.L, bid.S, bin1.L, bin1.S, bin2.L, bin2.S, bin3.L, bin3.S, birc2.L,
birc2.S, birc5.L, birc5l.L, birc5l.S, birc7.L, blcap.L, blcap.S, blmh.L, blmh.S, bloc1s6.L, bloc1s6.S, blvra.L, bmal1.L, bmal1.S, bnip2.S, brap.L, brap.S, brat1.L, brca1.L, brcc3.L, brinp1.L, brinp1.S, bsk146.L, bsk146.S, bspry.L,
btbd10.L, btbd10.S, btbd2.L, btbd2.S, btbd3.L, btbd3.S, btbd6.L, btbd6.S, bud23.L, bzw1.L, bzw1.S, c1d.L, c1qbp.L, c1qbp.S, c7h12orf57.L, ca1.L, ca3.L, cacnb3.L, cacnb3.S, cacybp.S, cad.L, calcoco1.L, calcoco1.S, calr.L, calr.S,
calr3.L, camk1.L, camk1.S, camk1d.S, camk4.L, camk4.S, camkk1.S, camkk2.L, camkk2.S, camkmt.L, camta2.L, canx.L, canx.S, capn1.L, capn11.L, capn11.S, capn2.L, capn2.S, capn3.L, capns1.L, capns2.L, capns2.S, caprin1.L, caprin1.S, caprin2.L,
capzb.L, capzb.S, carm1.S, carm1l.L, carmil1.L, cars2.L, casc3.L, cask.L, cask.S, caskin2.L, casp1.L, casp1.S, casp10.L, casp10.S, casp3.2.L, casp3.2.S, casp6.L, casp7.L, casp8.L, casp8ap2.L, casp8ap2.S, casq2.S, cass4.L, cass4.S, cavin1.L,
cavin1.S, cavin2.L, cavin2.S, cavin4.S, cbl.L, cbl.S, cblb.L, cblb.S, cbll1.L, cbr1.2.S, cbr1.3.L, cbr1.L, cbr1.S, cbs.L, cbs.S, ccar1.S, ccdc18.L, ccdc18.S, ccdc88a.L, ccdc88a.S, ccdc88c.L, ccdc88c.S, ccdc89.L, cchcr1.L, ccn3.L,
ccn3.S, ccn4.L, ccnb1.2.S, ccnd1.L, ccnd1.S, ccnd2.L, ccnd2.S, ccndbp1.S, ccndx.L, ccng2.S, ccno.L, ccno.S, cct2.L, cct2.S, cct3.S, cct4.L, cct4.S, cct6a.L, cct6a.S, cct7.L, cct7.S, cct8.L, cct8.S, cd2bp2.L, cd2bp2.S,
cda.L, cda.S, cdc123.L, cdc20b.L, cdc37.S, cdc37l1.L, cdc37l1.S, cdc42.L, cdc42.S, cdc42bpa.L, cdc42bpa.S, cdc42bpb.L, cdc42ep1.L, cdc42ep1.S, cdc42ep2.L, cdc42ep2.S, cdc42ep3.L, cdc42ep3.S, cdc42ep4.L, cdc42ep4.S, cdc42ep5.L, cdc42ep5.S, cdc6.L, cdc6.S, cdca7.L,
cdca7.S, cdca7e.L, cdca7l.L, cdca7l.S, cdh1.L, cdh1.S, cdh13.L, cdh17.L, cdh26.L, cdh26.S, cdk20.S, cdk4.S, cdk5rap2.L, cdk6.L, cdk6.S, cdkl1.L, cdkl1.S, cdkl2.L, cdkn1b.S, cdkn2d.L, cdkn2d.S, cdv3.L, cdv3.S, celf1.L, celf1.S,
celf2.L, celf2.S, celf3.L, celf3.S, celf4.L, celf5.S, cept1.S, cert1.L, cert1.S, cfap298.L, cfap36.L, cfap418.L, cflar.L, cflar.S, cftr.L, cftr.S, chek1.S, chit1.S, chm.L, chm.S, chmp1a.S, chmp2a.L, chmp7.L, chp1.L, chp1.S,
chpt1.L, chpt1.S, chtf18.L, chuk.S, ciapin1.L, cib2.L, cib2.S, cimap1a.L, cip2a.L, cisd2.L, cisd2.S, cit.L, ckap4.L, ckap4.S, clgn.L, clgn.S, clic1.L, clic1.S, clic3.L, clic4.L, clic4.S, clic5.L, clic5.S, clic6.L, clic6.S,
clint1.L, clint1.S, clip3.S, clock.L, clock.S, cluh.L, cluh.S, cmah.L, cmip.L, cmip.S, cmpk1.L, cmpk1.S, cmtr2.L, cndp2.L, cndp2.S, cnksr2.L, cnksr3.S, cnot1.L, cnot1.S, cnot10.L, cnot10.S, cnot11.L, cnot11.S, cnot2.S, cnot4.S,
cnot7.S, cnot8.L, cnot8.S, coasy.L, col21a1.L, col21a1.S, commd6.S, copa.L, copa.S, copb1.L, copb1.S, copg1.L, copg1.S, copg2.S, cops2.L, cops2.S, cops3.L, cops3.S, cops6.S, cops7b.L, cops7b.S, cops8.L, cops8.S, copz1.L, copz1.S,
cox17.L, cox17.S, cpe.L, cpe.S, cpeb3.L, cpeb3.S, cpeb4.L, cpeb4.S, cpn1.S, cpne1.L, cpne1.S, cpne2.S, cpne3.L, cpne3.S, cpne7.S, cpped1.L, cpsf2.S, cpsf6.L, cptp.L, crabp2.L, crbn.L, crbn.S, crebbp.L, crebbp.S, creg1.L,
creg2.L, cript.L, cript.S, crk.L, crk.S, crlf3.L, crmp1.L, crmp1.S, crtc1.L, crtc1.S, crtc2.S, crtc3.L, crtc3.S, cry1.L, cry1.S, cryaa.L, cryaa.S, cryab.L, cryl1.L, cryl1.S, crym.L, crym.S, cryz.L, cse1l.L, cse1l.S,
csk.L, csk.S, csnk1a1.L, csnk1a1.S, csnk1d.L, csnk1e.L, csnk1e.S, csnk1g1.L, csnk1g1.S, csnk1g2.L, csnk1g3.L, csnk1g3.S, ctnnal1.S, ctnnb1.L, ctnnb1.S, ctnnbip1.L, ctnnbip1.S, ctnnd1.L, cttnbp2nl.L, ctu1.L, ctu2.L, cuedc2.L, cuedc2.S, cul3.L, cul3.S,
cul4b.S, cul9.L, cutc.L, cxcr4.S, cxxc4.L, cyfip1.L, cyfip2.S, cygb.L, cygb.S, cyth1.S, dab1.L, dab2.L, dab2.S, dact1.L, dact1.S, dapk1.L, dapk1.S, dapp1.L, dapp1.S, dars1.L, dars1.S, dars2.L, daxx.L, dazap1.L, dazap1.S,
dbn1.L, dbn1.S, dbndd1.L, dcaf12.L, dcaf12.S, dcaf7.S, dcaf8.S, dcakd.L, dcakd.S, dclk1.S, dcp1a.L, dcp1a.S, dcp1b.L, dcp1b.S, dcp2.S, dcps.L, dctn1.L, dctn2.L, dcun1d1.L, dcun1d1.S, dcun1d2.L, dcun1d2.S, dcx.L, dcx.S, ddit3.L,
ddit3.S, ddit4.L, ddt.L, ddt.S, ddx10.S, ddx17.L, ddx18.S, ddx19b.L, ddx19b.S, ddx20.L, ddx23.L, ddx23.S, ddx24.L, ddx25.L, ddx27.L, ddx28.L, ddx39a.L, ddx39a.S, ddx39b.L, ddx3x.L, ddx4.S, ddx41.L, ddx42.L, ddx42.S, ddx43.L,
ddx46.L, ddx47.L, ddx49.L, ddx49.S, ddx5.L, ddx5.S, ddx52.L, ddx52.S, ddx54.L, ddx56.L, ddx56.S, ddx59.L, dedd.L, dedd.S, dennd4b.L, dera.S, des.L, desi1.L, desi2.S, deup1.L, dffb.S, dgkb.L, dgkd.L, dgkd.S, dgke.L,
dgke.S, dgkk.L, dhodh.L, dhrs7b.L, dhrs7b.S, dhrs7c.L, dhrs7c.S, dhx29.L, dhx30.L, dhx30.S, dhx58.L, dhx58.S, diaph1.L, diaph2.L, diaph3.L, dicer1.L, dis3.L, dis3l.L, dis3l2.L, dis3l2.S, dlc1.L, dlc1.S, dlec1.L, dlg1.L, dlg1.S,
dmd.1.L, dmpk.L, dmpk.S, dmtn.L, dmtn.S, dnaaf11.L, dnaaf19.L, dnaaf3.L, dnaaf4.L, dnaaf5.L, dnaaf5.S, dnaaf8.L, dnai1.L, dnai3.L, dnajb2.L, dnajb6.L, dnajc17.L, dnajc17.S, dnajc5.S, dnajc5b.L, dnajc5b.S, dnajc5g.L, dnajc5g.S, dnali1.S, dnm1l.L,
dnm1l.S, dnmbp.L, dnmbp.S, dnpep.L, dnpep.S, dock1.L, dock1.S, dock2.L, dock5.L, dpepe.L, dpf2.L, dpf2.S, dph1.L, dpp3.L, dpp3.S, dpys.L, dpysl2.L, dpysl2.S, dpysl3.L, dpysl3.S, dpysl4.L, dpysl4.S, dpysl5.S, drg1.L, drosha.L,
dtd1.L, dtd2.L, dtna.L, dtna.S, dtnb.L, dtnbp1.L, dtnbp1.S, dtx1.L, dtx1.S, dtx2.L, dtx2.S, dtx3-like.L, dtx3.L, dtx3l.L, dtx4.L, dus1l.L, dus1l.S, dusp10.L, dusp10.S, dusp12.L, dusp14.L, dusp14.S, dusp18.L, dusp22.L, dusp22.S,
dusp22a.L, dusp3.L, dusp6.L, dusp6.S, dusp7.L, dusp7.S, dusp9.L, dusp9.S, dvl1.L, dvl1.S, dvl3.L, dvl3.S, dym.L, dync2i2.L, dynlrb1.L, dynlrb1.S, dynlrb2.S, dyrk2.L, dyrk2.S, dzip1l.S, e4f1.L, e4f1.S, ech1.L, ecpas.L, ecrg4.L,
ect2.L, ect2.S, edaradd.L, eef1a1.L, eef1a1o.L, eef1a1o.S, eef1akmt1.S, eef1akmt2.S, eef1e1.L, eef2.2.L, eef2.L, eef2.S, eefsec.S, ehd1.L, ehd1.S, ehd2.L, ehd2.S, ehd3.L, ehd3.S, ehd4.L, ehd4.S, eif2ak4.L, eif2b3.L, eif2d.S, eif3a.L,
eif3a.S, eif3b.L, eif3b.S, eif3c.L, eif3c.S, eif3d.S, eif3e.L, eif3e.S, eif3f.S, eif3g.L, eif3g.S, eif3h.L, eif3h.S, eif3i.L, eif3i.S, eif3j.L, eif3j.S, eif3k.L, eif3k.S, eif3l.L, eif3l.S, eif3m.L, eif3m.S, eif4a1.L, eif4a1.S,
eif4a2.L, eif4e.L, eif4e2.L, eif4e2.S, eif4enif1.L, eif4enif1.S, eif4g1.L, eif4g1.S, eif4g3.L, eif5.L, eif5.S, eif5a2.L, eif5a2.S, eif5b.L, eif6.L, eif6.S, elavl4.L, elmo1.L, elmo2.L, elmo2.S, elob.L, eloc.S, elp2.S, elp6.L, emc6.L,
emc6.S, engase.L, eno1.L, eno1.S, eno3.L, enoph1.S, ensa.L, ensa.S, ep300.L, ep300.S, epas1.L, epas1.S, epb41l4a.S, epb41l4b.S, epb41l5.L, epb41l5.S, ephx2.L, epm2a.L, epn1.L, epn1.S, epn2.L, epn3.L, epn3.S, eprs1.L, eprs1.S,
eps15l1.L, eps15l1.S, eps8.S, eps8l1.L, eps8l1.S, eps8l2.L, eps8l2.S, eps8l3.L, eps8l3.S, erap1.L, eri1.L, errfi1.L, esd.L, esd.S, etfbkmt.S, ets1.L, ets1.S, evl.S, exd1.L, exoc5.L, exoc5.S, exoc8.S, exosc1.L, exosc10.L, exosc2.S,
exosc3.L, exosc4.S, exosc5.L, exosc6.L, exosc7.S, exosc8.L, exosc8.S, exosc9.L, eya3.L, eya3.S, f13a1.S, fabp1.L, fabp1.S, fabp2.L, fabp6.S, faf2.L, faf2.S, faim.L, fancl.L, fars2.L, farsb.L, fbxl14.L, fbxl14.S, fbxl16.L, fbxl16.S,
fbxl21.L, fbxl3.L, fbxl3.S, fbxo10.L, fbxo27.S, fbxo32.L, fbxo32.S, fbxo6.S, fbxo9.L, fbxo9.S, fbxw8.L, fchsd1.S, fchsd2.L, fem1b.S, fem1c.L, fem1c.S, fgf1.L, fgfr1op2.L, fgfr1op2.S, fhl1.S, fhl3.L, fhl3.S, fignl1.L, fkbp1a.S, fkbp1b.L,
fkbp1b.S, flad1.L, flt4.L, flt4.S, fmn1.L, fmn2.L, fnbp1.L, fnbp1l.S, fndc3a.L, fndc3a.S, fndc3b.L, fndc3b.S, fnip1.S, fnip2.L, fnip2.S, foxk2.L, foxk2.S, foxo1.S, foxo3.S, foxo4.L, foxo4.S, foxo6.L, foxo6.S, fpgs.S, frg1.L,
frk.L, frk.S, frmd6.L, frmd6.S, fth1.2.L, fth1.S, fthi.S, galk1.L, galk2.L, galm.L, gapvd1.L, gapvd1.S, gars1.L, gars1.S, gca.L, gca.S, gcc1.L, gcc1.S, gcc2.S, gch1.L, gch1.S, gck.L, gdap1.L, gdf3.S, gdi1.L,
gdi1.S, gdi2.L, gdi2.S, gdpd1.L, gdpd1.S, gdpd5.S, gemin2.S, gemin6.L, gemin6.S, get3.L, get3.S, ggnbp2.S, gins4.L, gk.L, gk.S, gli3.S, glis2.L, glis2.S, glrb.L, glrb.S, gltp.L, gltp.S, gltpd2.L, gltpd2.S, glul.S,
glull.L, glull.S, gmeb1.L, gmeb1.S, gmeb2.L, gmeb2.S, gna11.L, gna11.S, gna13.L, gna13.S, gnpda1.L, gnpda1.S, gnpda2.L, gnpnat1.L, golga3.S, golt1b.S, gopc.L, gopc.S, gorab.L, gosr2.L, gosr2.S, got1.S, gpd1.L, gpd1l.L, gphn.L,
gphn.S, gpn1.L, gpn2.S, gpn3.L, gps1.L, gps1.S, gpsm1.L, gpsm1.S, gpsm2.L, gpsm2.S, gpt.L, gpt.S, gpt2.L, gpx1.L, gpx4.L, gpx4.S, gramd2b.L, gramd2b.S, grb10.L, grb10.S, grb14.L, grb7.L, grb7.S, grip1.L, grip1.S,
grip2.S, grk5.S, gsk3b.L, gsk3b.S, gsn.L, gsn.S, gsr.L, gstk1.L, gstk1.S, gsto1.S, gsto2.L, gstp1.L, gstt1.L, gstt1l.2.L, gstz1.L, gtpbp1.L, gtpbp1.S, gtsf2.L, gucy1a2.S, gucy1b1.S, guk1.L, guk1.S, gulp1.L, gulp1.S, gyg1.L,
gyg1.S, gyg2.L, haao.L, habp4.L, habp4.S, hace1.L, hagh.L, hagh.S, hal.2.L, hal.2.S, hal.L, harbi1.L, hars1.L, hars2.L, haus8.L, hbs1l.L, hcfc1.S, hdac1.L, hdac1.S, hdac2.L, hdac2.S, hdac4.L, hdac4.S, hdac5.L, hdac5.S,
hdac7.L, hdac7.S, hdac8.L, hdgfl2.S, hdlbp.L, hdlbp.S, hebp1.L, hebp2.L, hebp2.S, hecw1.S, helb.L, hepacam.L, hepacam.S, hepacam2.L, herc3.L, herc4.L, herc4.S, hexim1.L, hexim1.S, hgh1.L, hgs.L, hif1a.L, hif1a.S, hipk1.L, hipk1.S,
hipk2.L, hipk3.L, hipk3.S, hivep3.L, hivep3.S, hk1.L, hmbox1.L, hmbox1.S, hmgb2.L, hmgb2.S, hmgb3.L, hmgb3.S, hnrnpa1.L, hnrnpab.L, hnrnpab.S, hnrnpd.L, hnrnpdl.L, hnrnpdl.S, hnrnpk.L, hnrnpk.S, hnrnpr.L, hnrnpr.S, homer1.L, homer1.S, homer2.L,
homer2.S, homer3.L, hook2.L, hpd-like.2.L, hpd.L, hprt1.L, hprt1.S, hsp90aa1.L, hsp90ab1.S, hspa12a.S, hspa4.L, hspa4.S, hspb1.L, hspb1.S, hspb2.L, hspb6.L, hspbap1.L, hsph1.L, hsph1.S, htt.L, hydin.S, hykk.L, ibtk.L, ica1.L, ica1.S,
id2.L, id2.S, id3.L, id3.S, id4.L, ide.L, ide.S, ifi35.L, ifih1.L, ift88.S, igf2bp3.L, igf2bp3.S, ighmbp2.L, ikbkb.L, ikbke.L, ikbke.S, ikbkg.L, il16.L, il1b.S, ilkap.L, ilrun.S, impa1.L, impa1.S, impdh1.L, impdh2.L,
impdh2.S, inpp4a.L, inpp4a.S, inpp5d.L, inpp5j.L, ints11.L, ints3.L, ints7.S, intu.S, invs.L, invs.S, ipo11.S, ipo13.L, ipo13.S, ipo4.L, ipo5.L, ipo5.S, ipo7.L, ipo7.S, ipo8.L, ippk.L, ippk.S, iqgap1.L, iqgap1.S, iqsec2.S,
iqsec3.L, iqsec3.S, irag1.L, irak1bp1.S, irak4.L, ireb2.L, irf1.L, irf1.S, irf5.L, irf5.S, irf6.2.L, irf6.S, isyna1.L, isyna1.S, itch.L, itch.S, itpa.L, itpa.S, itsn1.L, itsn2.L, ivns1abp.L, jade1.S, jade3.S, jmjd7.S, josd1.L,
josd1.S, josd2.L, jpt1.L, jpt1.S, jpt2.S, jtb.S, jup.L, jup.S, kalrn.L, kank2.L, kank2.S, kars1.L, kars1.S, kat14.L, katnal1.L, katnal1.S, katnb1.S, kcmf1.L, kcnab1.L, kcnab1.S, kcnab2.L, kcnab2.S, kcnab3.L, kcnab3.S, kcng3.L,
kcng3.S, kcnip4.L, kcns3.S, kdm3a.L, kdm3a.S, kdr.L, kdr.S, keap1.L, keap1.S, khdrbs1.S, KIAA1191.S, kif13a.S, kif13b.L, kif13b.S, kif16b.L, kif2a.L, kif3b.S, kif3c.L, kif3c.S, kin.S, klhl24.L, kpna1.L, kpna1.S, kpna2.L, kpna2.S,
kpna3.L, kpna3.S, kpna4.L, kpna4.S, kpna6.L, kpna6.S, kpna7.L, kpna7.S, kpnb1.S, krt8.L, ksr1.L, ksr2.L, kynu.L, lacc1.L, lamb4.L, lamtor2.L, lamtor2.S, lamtor3.L, lamtor3l.L, lamtor5.S, lancl1.L, lancl2.L, lancl2.S, lap3.L, lasp1.L,
lasp1.S, lats2.L, lbh.L, lbh.S, lbr.S, lcp1.L, lcp1.S, lcp2.L, ldha.L, ldha.S, ldhb.L, ldhb.S, ldlrap1.L, ldlrap1.S, lgals3.L, lgi1.L, lgi1.S, lhpp.S, limd1.L, limk1.L, llgl1.S, llgl2.L, llgl2.S, lmcd1.L, lmcd1.S,
lmtk2.L, lmtk2.S, lnpep.S, lonrf1.L, lonrf1.S, lonrf2.L, lonrf3.L, lonrf3.S, lpp.L, lpp.S, lrba.L, lrp2bp.S, lrrc14.L, lrrc51.S, lrrc7.L, lsm1.L, lsm1.S, lsm6.L, lta4h.L, lyn.S, lypla1.L, lypla1.S, lypla2.L, lypla2.S, lztfl1.L,
lzts1.L, lzts1.S, lzts2.L, lzts2.S, lzts3.L, lzts3.S, m6pr.L, macir.S, mad2l2.S, madd.L, madd.S, maea.L, mael.L, magi2.S, magoh.L, map2k1.L, map2k7.L, map2k7.S, map3k12.L, map3k12.S, map3k13.L, map3k13.S, map3k14.L, map3k14.S, map3k20.L,
map3k7.L, map3k7.S, map3k8.L, map3k8.S, mapk10.L, mapk12.L (provisional), mapk4.L, mapk4.S, mapk6.S, mapk7.L, mapk8.L, mapk8ip2.L, mapk8ip2.S, mapkapk5.L, mapkapk5.S, mapre2.S, mark2.S, mark3.L, mark3.S, mark4.L, mark4.S, mast1.L, mast2.S, mast3.L, mast3.S,
mast4.S, mbnl1.L, mbnl1.S, mbnl2.L, mbnl2.S, mbnl3.L, mbnl3.S, mcl1.L, mcl1.S, mcm3ap.L, mctp2.L, mctp2.S, mcts1.L, mcts1.S, mdm2.L, mdm2.S, mdm4.S, me1.L, med15.L, metap1.L, metap1.S, metap2.L, metap2.S, mettl13.S, mettl18.S,
mettl21a.S, mettl6.L, mettl6.S, mex3b.L, mex3b.S, mex3c.L, mex3c.S, mex3d.L, mex3d.S, mff.L, mff.S, MGC147475.L, MGC147475.S, MGC147631.L, MGC79670.L, mgrn1.S, mib1.L, mib1.S, mib2.L, mib2.S, mical2.L, mical2.S, mid1ip1.L, mid1ip1.S, mid1l2.L,
mif.L, mif4gd.L, miox.L, miox.S, mitf.L, mitf.S, mkrn2.L, mlf1.L, mlf2.L, mlf2.S, mlx.L, mlx.S, mlycd.S, mmachc.L, mmgt1.L, mmgt1.S, mmp14.L, mob2.L, mocs3.L, mok.L, mos.L, mov10l1.L, mppe1.L, mri1.L, mrm3.L,
mrm3.S, mroh1.S, mrpl21.L, mrpl33.L, mrps27.L, mrto4.L, msi1.L, msi1.S, msi2.L, msi2.S, msrb1.L, msrb2.L, msrb2.S, msto1.L, mtap.L, mthfd1.L, mtif3.L, mtm1.L, mtm1.S, mtmr1.L, mtmr2.L, mtmr2.S, mtmr7.L, mtpn.S, mtr.L,
mtrf1.S, mtrf1l.L, mtss1.2.L, mtss1.2.S, mtss1.L, mtss1.S, mtss2.L, mtss2.S, muc1.S, mvb12a.L, mvb12b.L, mvb12b.S, mvk.L, mvp.L, mvp.S, mx1.L, myd88.L, myd88.S, myh11.L, myh11.S, mylip.L, mylip.S, mylk.L, myo10.2.S, myo10.L
